Organism: Canis lupus familiaris
Source: Gene Ontology annotations
Aspect: molecular function
Evidence codes: IEA electronic annotation; ISS sequence or structural similarity

Genes annotated directly (1):
- PRKACA (protein kinase cAMP-activated catalytic subunit alpha): enables, IEA; ISS

GO term: histone H1-4S35 kinase activity
Catalysis of the reaction: histone H1-4-serine (position 35) + ATP = histone H1-4-phosphoserine (position 35) + ADP.
Identifier: GO:0140198
Parent terms: is a protein serine/threonine kinase activity; is a histone H1 kinase activity
